Organism: Homo sapiens
Source: GenCC gene-disease validity submissions

Genes (1):
- AMMECR1 (AMMECR nuclear protein 1): moderate (x-linked, Illumina) PMID:27811305 PMID:28089922; strong (x-linked, Labcorp Genetics (formerly Invitae)) PMID:27811305 PMID:28089922; strong (x-linked, PanelApp Australia) PMID:27811305 PMID:28089922; supportive (x-linked recessive, Orphanet) PMID:27811305 PMID:28089922

Disease: midface hypoplasia, hearing impairment, elliptocytosis, and nephrocalcinosis
Identifier: MONDO:0010516
